Vertebral Artery Dissection
Homo sapiens, Harmonizome dataset HuGE Navigator Gene-Phenotype Associations

Set type: phenotype
Association: gene-phenotype associations by automated GWAS curation
Measurement: genetic association by text-mining

Genes (14):
- F5 (coagulation factor V)
- ICAM1 (intercellular adhesion molecule 1)
- NOS3 (nitric oxide synthase 3)
- COL5A2 (collagen type V alpha 2 chain)
- APOE (apolipoprotein E)
- SNTA1 (syntrophin alpha 1)
- COL3A1 (collagen type III alpha 1 chain)
- F2 (coagulation factor II, thrombin)
- MTHFR (methylenetetrahydrofolate reductase)
- MMP9 (matrix metallopeptidase 9)
- SERPINA1 (serpin family A member 1)
- MTHFD1 (methylenetetrahydrofolate dehydrogenase, cyclohydrolase and formyltetrahydrofolate synthetase 1)
- CBS (cystathionine beta-synthase)
- DUSP22 (dual specificity phosphatase 22)
